# Martsolf syndrome 1

Organism: Caenorhabditis elegans
Source: Alliance of Genome Resources disease annotations
Evidence codes: IEA electronic annotation

A syndrome characterized by intellectual deficit, congenital cataract, and hypogonadotropic hypogonadism that has material basis in homozygous or compound heterozygous mutation in RAB3GAP2 on chromosome 1q41.

Associated genes (1):
- rbg-2 (Rab3 GTPase-activating protein regulatory subunit): implicated via orthology, IEA based on RAB3GAP2 (Hsa)

Identifier: DOID:0111586
Synonyms: MARTS1
Parent terms: is a Martsolf Syndrome
